Organism: Homo sapiens
Source: Harmonizome dataset CCLE Cell Line Gene CNV Profiles
Set type: cell line
Association: gene-cell line associations by copy number variation of gene across cell lines
Measurement: copy number variation by microarray

High copy number (1123):
PHOX2A INSYN2B DOCK2 LINC02903 CLPB DNAJB9 DENND4C TMEM35A FOLR2 THAP5 INPPL1 LAMTOR1 LRTOMT ANAPC15 FOLR3 MIR3165 RNF121 IL18BP FOLR1 NUMA1 FAM86C1P LOC100133315 LOC100129216 DEFB108B PRKCA
PITPNC1 CSGALNACT1 SYK SEPTIN9 PTPRT LGR5 TEX47 SRI STEAP4 PIP4K2A ORC5 ARMC10 NAPEPLD RPL19P12 PSMC2 SLC26A5 PMPCB DPY19L2P2 DNAJC2 LRRC17 FBXL13 RELN FAM185A HTR1B TRPC2
DMTF1 ELAPOR2 ABCB4 GRM3 CROT TMEM243 TP53TG1 LOC541473 DBF4 RUNDC3B MGC27382 SLC25A40 ABCB1 PPP1R12A SPRYD3 TAC1 UPK3B SH2B2 MIR4285 LOC100289561 SPDYE6 LOC100630923 ORAI2 PRKRIP1 MIR5090
MIR4467 ALKBH4 LRWD1 POLR2J CUX1 EGR1 POLR2J3 PEG10 RASA4 WDR88 SPDYE2B SPDYE2 OTOGL LRBA PDK4 PON2 PON1 PON3 ASB4 DLX5 SEM1 DLX6 DLX6-AS1 BET1 GNG11
TFPI2 GNGT1 CLDN12 CFAP69 DPY19L2P4 STEAP1 STEAP2 GTPBP10 MIR5692A1 MOGAT3 VGF AP1S1 NAT16 SERPINE1 MIR4653 PLOD3 FIS1 ZNHIT1 CLDN15 MUC17 MUC12 TRIM56 IFT22 ZNF804B MYL10
KRTAP5-10 KRTAP5-8 KRTAP5-9 KRTAP5-7 CASD1 SGCE COL1A2 DYNC1I1 MYSM1 JUN-DT JUN HSD52 HOOK1 CYP2J2 MIR4711 C1orf87 RIMKLA HEPACAM2 SDHAF3 ADAM22 MIR4652 MIR489 MIR653 VPS50 CALCR
PPP1R9A LMBRD1 NADSYN1 FZD1 LOC100506136 CDC50A COL12A1 LOC100506804 COX7A2 GPC2 ZNF3 ZKSCAN1 ZSCAN21 GNB2 PVRIG GIGYF1 POP7 PILRA PILRB GJC3 TRIM4 TMEM225B COPS6 AZGP1P1 OR2AE1
ZSCAN25 AZGP1 TRAPPC14 CYP3A5 SPACDR CNPY4 GAL3ST4 MEPCE PPP1R35 CASTOR3P TSC22D4 STAG3 MBLAC1 NYAP1 ZCWPW1 MIR4658 CYP3A7 LAMTOR4 TAF6 PMS2P1 SPDYE3 MIR5692C2 CYP3A43 TFR2 PCOLCE
MOSPD3 CYP3A4 ACTL6B ZNF655 ATP5MF AP4M1 CYP3A7-CYP3A51P CPSF4 ATP5MF-PTCD1 UFSP1 SRRT TRIP6 EPHB4 SLC12A9 ZKSCAN5 ZNF394 ZBED8L MIR93 MIR106B MCM7 MIR25 SAP25 LRCH4 PCOLCE-AS1 FBXO24
PTCD1 BUD31 ACHE ZNF789 AGFG2 KRTAP5-11 MIR591 BHLHA15 MGC72080 LMTK2 ASNS DHCR7 GUCA2A GUCA2B FOXJ3 BRI3 TECPR1 SAMD9 SAMD9L HIPK3 FLJ42102 CDK14 ABCA9 FILIP1 PDAP1
COL19A1 COL9A1 ZAN MYH16 ARPC1A ARPC1B EPO SLC25A13 SENP6 MTERF1 LRRD1 AKAP9 CYP51A1 MGC16142 RBM48 NPTX2 TMEM130 MIR3609 KRIT1 PEX1 GATAD1 ANKIB1 BAIAP2L1 SLC4A4 KPNA7
FAM135A CCL8 HIVEP3 EDN2 CCL13 MYO6 RIMS1 PIMREG AIPL1 SMURF1 PITPNM3 FAM133B CCL1 SLC17A5 EEF1A1 CD109 KHDC3L OOEP DDX43 OGFRL1 KCNQ5-AS1 TFCP2L1 SDHAF4 KHDC1L KHDC1
DPPA5 RNU4ATAC CLASP1 COL26A1 ARHGAP11B TRRAP GSTT4 CDK6 GLI2 MIR4282 MIR139 PDE2A GAL TESMIN LINC00472 MIR30C2 MIR30A CGAS MTO1 MIR3183 TIMM22 IMPG1 LHFPL3 FIGNL2 SCN8A
ACVRL1 ANKRD33 KCNQ5 TAMALIN NR4A1 ATG101 ACVR1B MACROD2 ARAP1 STARD10 MIR4692 ATG16L2 KRT80 MIR30C1 MIR30E MRPL21 CPT1A SMAP1 DOC2B BHLHA9 PIK3R6 PPP6R3 LINC02874 TSN NIFK
NIFK-AS1 B3GAT2 SCMH1 YWHAE NFYC-AS1 PIK3R5 LOC653486 TRARG1 LINC00592 SLFNL1 CTPS1 SLFNL1-AS1 RABL2B ABR KRT73 COA4 MRPL48 PAAF1 PLEKHB1 LIPT2 KCNQ4 KCNE3 KRT86 MIR4696 POLD3
CITED4 RIMS3 KRT81 NFYC DNAJB13 LOC100506388 KRT7 KRT2 DBIL5P MRM3 GEMIN4 TLCD3A SLC4A8 RNF169 XRRA1 KRT72 P2RY6 P2RY2 RELT RAB6A PPME1 LIAT1 ACR KRT74 KRT71
KRT82 KRT75 CHRDL2 UCP2 MIR3664 CHST10 NMS MYH13 MYH8 KRT4 KRT77 KRT3 KRT1 KRT79 KRT78 RPL23AP82 NEU3 KRT76 NXN RPH3AL RFLNB PPP6R2 KRT18 KRT8 DNAH14
SPCS2 ARSA LONRF2 MIOX LMF2 ADM2 NCAPH2 SBF1 FAM168A PGM2L1 UCP3 SHANK3 KRT6B KRT6A KRT5 KRT84 PDCL3 TNS2 CPT1B CHKB-CPT1B IGHMBP2 DENND6B ZNF684 SCO2 COX10
HDAC10 MAPK11 MAPK12 PLXNB2 LOC283335 TYMP ARHGEF17 CHKB-DT C2CD3 CHKB SYCE3 KLHDC7B RPL31 KRT83 RNF149 SNORD89 MIR5696 CNOT11 MAPK8IP2 KRT6C TMEM132E CREG2 RFX8 FOXRED2 TXN2
EIF3D CNTNAP5 ADGRB3 EIF4B IL1R1 YWHAH YWHAH-AS1 LINC00670 MYOCD CDK11A CDK11B SLC35E2A SLC5A4 RFPL2 SHANK2-AS1 FCHSD2 MRGPRD ARHGAP44 TUBGCP6 EXO5 AP1B1P1 SLC5A1 TMEM121 CACNG2 P4HA3
IL1R2 FBXO7 TIMP3 SSTR3 IL2RB C1QTNF6 TMPRSS6 DRG1 EIF4ENIF1 TMEM182 SLC67A2 IL36R RAC2 RFPL3S RFPL3 RTCB LOC339666 BPIFC SHISAL1 SELENOO MRGPRF MIR3667HG LINC00207 SMAP2 ZFP69B
ZFP69 SGSM3 RTL6 PIK3IP1 PATZ1 IFT27 MIR511 PVALB NUP50-DT GPX7 PISD DMRTA2 MIR3909 TOM1 SLC9A2 CSF2RB NCF4 TBC1D8 SAMM50 IL33R HMGXB4 PNPLA3 SLC9A4 IL18RAP MIR4772
PNPLA5 UNC50 COA5 MGAT4A LINC00229 MAP4K4 HMOX1 PANX2 TRABD PARVG CDRT7 RNF11 C1orf185 APOL3 NPAS2 MPPED1 EPS15 EFCAB6-AS1 TXNDC9 NT5C1A HPCAL4 HEYL APOL2 KRT85 EFCAB6
PRR14L NOL12 ALG6 DLEU2L ITGB3BP SHISAL2A MCAT BIK CNGA3 INPP4A ORC1 PRPF38A CC2D1B DEPDC5 LL22NC01-81G9.3 OSBPL9 SFI1 CIMIP4 TST MPST KCTD17 KIAA0930 MIR1249 NUP50 SACK1F
RASD2 LOC100130899 APOL5 MB SLC35D1 SULT4A1 TVP23C PGM1 ASB17 C2orf15 LIPT1 MITD1 MRPL30 IL18R1 COA7 ZYG11B CRACDL ZYG11A ZMPSTE24 TMCO2 TSGA10 FOXD3 PHETA2 NAGA TRABD2B
PIN1P1 CYTH4 APOL1 ZFYVE9 APOL4 CDKN2C LINC00466 PARVB CIMAP1B TTC39A NRDC MIR761 IL23R CDRT4 ELFN2 IL12RB2 SLC35E4 MIR3200 SEC14L6 TCN2 DUSP18 PES1 MIR33A GAL3ST1 SERBP1
TTLL1 MIR4764 CYP4A11 TTLL12 INSL5 DYNLT5 PPT1 RNF185 ANKRD13C-DT LGALS1 LRRC40 MIR3928 C1orf141 LRRC7 CDC42EP1 LGALS2 MCHR1 TSPO SH3BP1 PACSIN2 TUT4 PDXP CYP4X1 DMRTB1 AFF3
NEGR1-IT1 SLC25A3P1 COL9A2 ADSL MIER1 APOL6 DNAI4 MIR659 MIR658 ANKRD54 GALR3 GRAP2 PHF21B PLA2G3 INPP5J LYG2 MSH4 SNORD45A SNORD45C RABGGTB SNORD45B ACADM RPE65 DEPDC1 EIF3L
MB21D2 SLC44A5 TENT5A CHADL ECHDC2 MIR186 ZRANB2 ZRANB2-AS1 PODN SMDT1 NDUFA6 CABP7 MIR3671 MIR101-1 MOV10L1 TXNDC12 BTF3L4 KTI12 RAB3B UQCR10 NIPSNAP1 SMTN DNAJB4 TNRC6B GIPC2
ZBED4 VWA3B ST13 MIR4766 MIR3117 RAVER2 ENTHD1 EIF5B TVP23C-CDRT4 LARGE-AS1 CYP4Z2P CYP4B1 RLF LYG1 OXCT2 PPIE MYH9 SEC14L4 SDC4P SEC14L3 MIR3199-1 MIR3199-2 ISX PITPNB TTC28-AS1
ANKRD13C SLC1A7 CTH MIR1281 DNAJC6 ATG4C ARFGAP3 ATP5MGL LINC00898 UPK3A CYP4A22 H1-0 GCAT CYP4Z1 FPGT BMP8B ERICH3 MLC1 TRIOBP MFNG CARD10 EFCAB7 GGA1 RFPL1S RFPL1
ANGPTL3 TUG1 FOXE3 FOXD2-AS1 FOXD2 MAFF CMPK1 SYN3 SELENOM SEC14L2 RNF215 MTFP1 DNAJB7 TAL1 PDZK1IP1 LINC00853 STIL ELAVL4 WBP2NL AK4 RBX1 SIRAL2 MIR4534 SOX10 POLR2F
MCM5 ZZZ3 PHF5A TOB2 MIR1262 DIRAS3 WLS SCP2 THOC5 FAAHP1 SCUBE1 CBX7 LHX8 ZMAT5 SEPTIN3 MORC2-AS1 RPTOR NFAM1 TPCN2 SLC5A9 SKINT1L PDGFB CCDC134 REV1 XBP1
MAGOH CZIB CPT2 LOC90834 BRD1 TEX38 EFCAB14-AS1 RNU12 EFCAB14 CAP1 CYB5R3 SRSF11 MN1 MIGA1 ATF4 RPS19BP1 CACNA1I LIMK2 IRAK1BP1 HMGN3-AS1 LEPROT USP33 PTGER3 TRIT1 A4GALT
GADD45A L3MBTL2 RIBC2 SMC1B LOC284933 IBTK EP300 MORC2 DOCK7 USP1 L1TD1 PIGK MIR4762 KANK4 CCDC157 KIAA1656 CDPF1 MIR4794 ASCC2 GNG12 FBLN1 APOBEC3D C22orf23 POLR3H GNG12-AS1
ST6GALNAC3 APOBEC3C NDC1 MICALL1 ACO2 SMIM45 SLC25A35 RANGRF NF2 TNFRSF13C XPNPEP3 ATPAF1 ELOVL4 SHISA8 APOBEC3H NFIA TTK CENPM FUBP1 PIM3 NEXN CRELD2 CSDC2 PMM1 BEND5
SGIP1 SH3BGRL2 ALG12 VPS53 LOC100506472 TAB1 SNORD43 RPL3 SNORD83A SNORD83B SNORD139 MGAT3 TEF MIEF1 MIR3201 MRTFA SHANK2 SYNGR1 KNCN LOC100507564 MKNK1-AS1 DMBX1 ZNRF3-AS1 MKNK1 MOB3C
C22orf46P MFSD2A RANGAP1 IL17REL FBXW10B APOBEC3A P2RX1 NSUN4 FAAH PHIP HMGN3 WNT7B ATXN10 CELSR1 MYCL CBX6 SLC16A8 GTSE1-DT DNAL4 TTC38 PICK1 PKDREJ SUN2 TOMM22 JOSD1
NPTXR TMEM184B GTPBP1 TPBG POLDIP3 PDE4B TM2D1 CACHD1 OGFRP1 PFAS TCF20 CTC1 TRMU GTSE1 SLC25A17 TMEM69 APOBEC3G APOBEC3F SNU13 ST6GALNAC5 FAM227A CBY1 LRP8 GAS2L1 HPDL
MUTYH TOE1 OSBP2 RHBDD3 XRCC6 DESI1 NASP CCDC17 RPS15AP10 EMID1 GPBP1L1 LOC730668 MMACHC PRDX1 CCDC163 LCA5 CCDC117 HSCB ZNRF3 CHEK2 MIR4535 DIO1 NCBP3 IFT25 SREBF2
RBFOX2 MIR3619 UQCRH TSPAN1 APOBEC3B LRRC41 LURAP1 POMGNT1 RAD54L ROR1 LINC01621 CSNK1E MIR3653 SNORD125 AP1B1 RASL10A EWSR1 CASTOR1 TBC1D10A DMC1 GRAMD4 C22orf31 PRR34-AS1 PRR34 YIPF1
MIR4422 KREMEN1 LINC01144 TESK2 CAMKK1 GLIS1 KDELR3 KCNJ4 ZRANB2-DT PPARA ZC3H7B TAFA5 BAIAP2L2 MEI1 CERK MIRLET7B MIR4763 AKR1A1 FAF1 MIR548AL UROD HECTD3 ZSWIM5 KLHL27 MIRLET7A3
TMEM135 ACOT11 HORMAD2 OSM DDX17 LIF SF3A1 LINC00899 CYP2D6 CYP2D7 NDUFA6-DT TMEM53 MIR5584 LINC01310 LOC100507634 PRKAA2 PLPP3 CTTN PRSS23 AK5 TBC1D22A MIRLET7BHG CYB5R5 MRPL37 MIR4781
CDCP2 HEPHL1 BCKDHB FZD4 EIF2B3 LOC100506368 OR7E2P TTC4 ARHGAP8 RAB38 UBE2U TYW3 TMEM59 LDLRAD1 TNNI3K FPGT-TNNI3K KIF2C SNORD46 SNORD55 BEST4 SNORD38B SNORD38A RPS8 DYNLT4 BTBD19
PLK3 POTEH FADD C22orf42 OR11H1 JAK1 C8B MIR5095 GRM5-AS1 PTCH2 FYB2 MTNR1B MIR548K RNF220 PPFIA1 USP24 MIF MIF-AS1 TCEANC2 SSBP3 OMA1 MROH7 MROH7-TTC4

Low copy number (254):
CEP89, UNC13B, COL4A6, COL4A5, FLJ43879, XRCC2, PLCB4, RAPGEF1, TPH2, MIR3921, POPDC1-AS1, CCDC144CP, MSI2, MANEA, IRS4, RBFOX1, DNM3, CDRT15L2, ATP5F1C, KIN, ITIH2, C11orf40, USP22, LINC02693, TAF3,
CABYR, TTC39C, MIR320C2, RBBP8, MIR4741, TULP4, ITIH5, SFMBT2, OR51A7, FILIP1L, CMSS1, KCNJ18, NATD1, DHRS7B, SPECC1, KCNJ12, TMEM11, POPDC1, DENND1A, HRH4, IMPACT, OSBPL1A, NEDD4, ANKRD29, NPC1,
RMC1, MTRNR2L1, PSMA8, SS18, FAM27E5, RIOK3, FLJ36000, AQP4, PCAT18, LAMA3, LUZP2, TAF4B, TPPP, MGAM, MAP2K3, AQP4-AS1, LOC729950, CABLES1, SOBP, LRRN3, KCTD1, SLC25A52, B4GALT6, MIR302F, DSC2,
DSC1, TRAPPC8, RNF125, RNF138, WDR72, TXNRD1, EID3, TTR, DSC3, LOC100652770, SLC35D4, MEP1B, LOC339166, DSG1, WBP11P1, ZNF521, DSG2, ZNF24, ZNF271P, ZNF396, INO80C, DSG3, KLHL14, MIR3975, MIR187,
C18ORF21, CHST9, DSG4, MAPRE2, DTNA, GALNT1, SLC39A6, ELP2, MUC4, TPGS2, CDH2, KC6, NOL4, MIR4318, PIK3C3, PSD3, NELL1, ASXL3, MIR5583-2, MIR5583-1, ZNF397, ZSCAN30, SYT4, KIAA1328, ZNF407-AS1,
CNDP1, CNDP2, PSTPIP2, SMIM21, LOC100131655, PTGR3, TSHZ1, SLC14A1, LINC00908, MIR4319, DIPK1C, EPG5, CCDC178, HAUS1, ZNF236, CDH19, SIGLEC15, MIR548AV, ARK2N, ATP5F1A, HDHD2, GALR1, MIR5011, DSEL, ZNF516,
RPL17, MIR1539, SNORD58B, SNORD58C, SNORD58A, RPL17-C18orf32, C18orf32, ELOA2, ELOA3DP, ELOA3P, ELOA3BP, MIR4743, MUC20, IER3IP1, ACAA2, SCARNA17, LOC339298, MIR4744, ZBTB7C, MOCOS, SMAD7, ARK2C, C18orf54, STARD6, MIR3591,
MIR122, SNORA37, POLI, MC4R, ZNF407, LIPG, SERPINB2, MIR570, HMSD, PMAIP1, FECH, NARS1, FAM153A, SERPINB12, SERPINB13, SERPINB7, VPS4B, KDSR, SERPINB3, ZCCHC2, DYNAP, BOD1L2, ST8SIA3, TXNL1, LOC400654,
CDH20, CCDC68, RAB27B, SERPINB4, LOC100505474, ZNF532, LMAN1, RTTN, GRP, RAX, PIAS2, LOC100505549, SERPINB10, SPATA31C1, CDH7, SNORD92, SNORD53, SERPINB5, CXXC1, CFAP53, MBD1, LINC-ROR, CBLN2, CPLX4, SMAD2,
OACYLP, WDR43, ST8SIA5, ONECUT2, LOC100505817, MIR4320, RIT2, PHLPP1, CLIP4, PCARE, RAI14, MIR5192, CCT4, FAM161A, TRMT61B, SPDYA, MBD2, TMX3, KATNAL2, SERPINB8, RELCH, TMEM17, CD226, B3GNT2, SNORA70B,
AHSA2P, SEC11C, SKA1, RNF152

Set: EPLC272H
disease: carcinoma, epidermoid (Cell Line Ontology, CLO_0002942)
